# LK2 LUNG

Organism: Homo sapiens
Source: Enrichr library Cancer Cell Line Encyclopedia
Set type: genes highly expressed in a cancer cell line relative to other lines
Resource: https://portals.broadinstitute.org/ccle/home

Genes (176):
ABHD12B, ADAMTS12, ADAMTS19, ADH1C, ADIPOQ, ADRA2C, ADRB1, AFMID, ALDH3A1, ANKRD23, APCDD1, ARID2, ASPSCR1, AXIN2, BHMT2, C1orf56, C6orf15, CABYR, CACNA1E, CAVIN2, CBX2, CCDC169, CFAP92, CHL1, CHRM3,
CLDN11, CNTN1, CT62, CXCL14, CYP4X1, DKK2, DLX5, DLX6, DMRT2, DNAH9, DROSHA, DYNC1I1, ENSA, ESRG, ETNPPL, FAM178B, FAM24A, FAM43A, FGF19, FGF20, FGF3, FGF9, FOLH1, FZD1, FZD10,
FZD10-AS1, FZD8, GABRA3, GABRB2, GABRG2, GFRA3, GNAT3, GPR155, GTF3C5, H2BC1, HAS3, HOMER2, HORMAD1, HOXC5, HTR2C, HUNK, IL12RB2, IL17RD, IL23A, ISM1, KCNB2, KCND2, KCNE3, KCNG3, KCNH8,
KCNV1, KITLG, KREMEN1, KRT31, LHX6, LIN7A, LINC00261, LINC00323, LINC00626, LOC100134229, LOC100288413, LOC100506126, LOC100506247, LOC100507274, LOC100652954, LOC151162, LOC153469, LOC400027, LOC641365, LOC646168, LPL, LRRC45, LSAMP, LSAMP-AS1, LY6G6D,
MCTP2, MGAT5, MIAT, MINAR1, MOBP, MRPL9, MSX2, MUCL1, MYH7B, NELL2, NKD1, NKD2, NOTUM, NSG1, PCDH19, PCDHB11, PDE5A, PDE8B, PDK3, PENK, PIP5K1A, POU2F1, POU3F2, POU6F2, PPM1L,
PRUNE1, PSEN2, PSMD4, PTCH1, PTPRD, PTPRO, QRFPR, RAB6A, RAC3, RARB, RASL10B, RASL11B, RBM12B-AS1, RBP1, REG1A, RNF217, RNF217-AS1, RPRM, RUNX2, SDR16C5, SEMA4C, SEMA6A, SERPINI1, SHH, SIM2,
SLC18A2, SLC25A10, SLC67A2, SLC9A2, SLCO1A2, SOX14, SOX2, SP5, SPMIP5, TBX2, THEMIS, TMEM163, TNIP3, TRMT44, TRPC3, TRPM3, UCK2, ULBP3, VPS72, VSNL1, VWA7, WIF1, ZMAT4, ZNF385B, ZNF589,
ZNF687
